# leukotriene B4 metabolic process

Organism: Macaca mulatta
Source: Gene Ontology annotations
Aspect: biological process
Evidence codes: IBA biological aspect of ancestor

The chemical reactions and pathways involving leukotriene B4, a leukotriene composed of (6Z,8E,10E,14Z)-eicosatetraenoic acid having (5S)- and (12R)-hydroxy substituents.

Genes annotated directly (2):
- LOC711690 (prostaglandin reductase 1): involved in, IBA
- F7BC73: involved in, IBA

Further genes annotated to more specific terms (1):
CYP4F11

Identifier: GO:0036102
Synonyms: LTB4 metabolism
Parent terms: is a long-chain fatty acid metabolic process; is a leukotriene metabolic process; is a fatty acid derivative metabolic process
Child terms with annotated genes: leukotriene B4 catabolic process (1)
